SIN3A_PFSK-1_hg19_2 (part 1 of 3)
Homo sapiens, Harmonizome dataset ENCODE Transcription Factor Binding Site Profiles

Set type: transcription factor binding site profile
Association: gene-transcription factor binding site profile associations by binding of transcription factor near transcription start site of gene in cell line
Measurement: transcription factor DNA-binding by ChIP-seq

Genes (6753):
SYS1-DBNDD2, ZCWPW1, CCDC40, GPC6, CARF, KAZALD1, AQR, PHF20L1, EBF2, MRPS35, RB1CC1, PTPRK, CKAP2L, BTBD9, RPL12, APH1A, POLH, SPAST, LINC00173, LRRC57, ELP2, RUSC2, RNF126, RPS3, SEC14L1,
FARSA, ALDH6A1, INTS10, TXNRD2, RSRP1, IBTK, SNORA84, ADAMTS3, NAB1, KIF2C, MYG1, NOCT, DEDD2, MIS18BP1, SNORD101, ALDH16A1, ANAPC2, MIRLET7I, NLN, GK, GRK5, ZNF408, PCOLCE, C17orf58, PEX2,
UBR7, PSME3, SF3A2, NDUFA8, ZNF707, TM4SF1, TRAPPC14, ZNF487, CABIN1, B3GAT3, H3-3B, JPT1, MED14, DYNLL2, BANP, GDE1, SGSM2, SASS6, NEU1, ETHE1, ZNF805, CNTNAP1, KBTBD4, KDSR, GFOD3P,
RPL13A, DHRS11, SNORD68, ARV1, GPR19, PMM2, RNF114, NCK1, SSB, ACTR3, PLEKHG2, ZNF622, ANAPC10, NTHL1, NBEA, DESI2, RALYL, KHK, ITPR1, SIRT5, SNORD4B, HTRA2, HELLS, AAMP, FAM156A,
KLHDC3, CCNB2, TNFSF18, IKBIP, SAR1A, QTRT2, VEGFC, LINC00324, RIMS2, SPG7, DNAAF1, FASTK, OSER1, SMAD2, WDR19, NBR2, COPA, CLN8, LOC286059, RBMS1, RCE1, METTL15, SNURF, LAMTOR5, TSC22D4,
ARRDC3, RGL1, UTS2B, ABL1, FBXO32, SMARCA2, RUFY1, MIR18A, DDX42, MSL1, UIMC1, MTBP, HPS3, CDKN2C, TM9SF2, RPAIN, ARIH1, APOOL, KDM3A, CCNB1, NFKB2, PFDN5, PNPLA8, YWHAH, KGD4,
TRIO, ZNF16, ST8SIA3, MFSD11, SNORA57, EXD2, ZNF616, ST6GALNAC6, RHBDD3, MTRF1L, RMI1, RNASEK, MIR92B, EIF4EBP1, CENPE, NDC80, KRT8, CEP112, UBA3, MIR4470, LINC01600, CNST, APIP, SETD4, RPL13AP5,
ARPP19, FDXACB1, METAP1, TOP3A, TNRC6A, NUP214, ACTR2, PNMA1, LSS, NOTCH2, TESK2, MTHFD2L, MMS22L, CACNB3, NOL7, DPAGT1, EXOSC1, RAB43, RPL24, LYRM7, LMBR1, MIR24-2, EAPP, CAMK1G, PLEKHJ1,
STK11, S100A13, LAPTM4A, TADA1, SLC25A22, SOX12, NMRAL1, MZT1, QTRT1, SNORA70, ZSCAN32, KICS2, ZNF2, ZNF490, RNASEH2C, KATNBL1, WDSUB1, TMEM121B, NHSL1, ASB9, ZSCAN9, PRKAG1, TBC1D32, IFNGR1, MIR20A,
MYL6, EXOC7, PDE12, MIR1915, SNORD49B, EPC2, ANKRD55, SMCR8, TWIST2, DHRS4L1, SGO1, VPS54, GLMP, KIF26A, ITGB3BP, MN1, PMS2P3, TKFC, MIR632, HPS5, FASTKD3, FURIN, PRXL2A, PPP1R27, ECI1,
PPCDC, BMI1, PCYT1A, REPS1, TGIF2, FANCG, FBXL3, UBAC2, RAB3C, IDE, GSTZ1, PIERCE1, TMEM123, AMDHD2, KMT5A, JMJD1C, RPS7, EMP1, RPS23, POLQ, GRN, RPUSD4, SAC3D1, LOC728323, XPO7,
CTNNB1, ELP4, TMEM67, LIPT1, DERL1, PPP3CB, GLI3, ATXN10, CDCA7, WDR7, SDHC, APOLD1, RCC2, CHSY1, ZBTB6, LRTOMT, PPID, DZANK1, ZNHIT2, DDX28, CUL9, PRIM1, POLR2J4, AIMP1, CHLSN,
C5orf15, NDUFB10, DHX40, EPS8, IFT81, EXTL2, AP2B1, PICALM, KPNA1, C11orf71, TLE6, RER1, CSNK1G3, DPH5, MIR301B, DYRK2, TK1, ADAMTS10, GNB2, DYNLRB2, ZNF804A, ELOB, GEMIN8P4, ECE1, SYT5,
DNAJC2, PIH1D2, H4C1, NR6A1, VRK1, NSL1, HS2ST1, TYW2, INIP, FOXD1, WDR1, GART, ETS1, DCTN3, CD55, PEAR1, GRM2, HEATR6, MRRF, DCUN1D4, KIRREL1, SON, SNHG9, CREB3L2, ANKFY1,
TAF12, GLRX3, SAMM50, CANX, ACER2, UBE2K, HERC1, PTPRS, STX8, DHRS13, LAP3, POLA2, ZNF396, SYP, ZMAT3, METTL2A, TMEM256, DSTN, COP1, CHTOP, STX18, CLIP1, IQGAP3, PPP1R42, PPIL3,
FBXL13, BRCA1, MBOAT1, NAPA, FOXC1, ZNF629, SNAP29, ANLN, PDCD7, PTK2B, CRH, POLDIP3, MDGA1, RMND1, TPR, CSPP1, MRC2, DNAJA2, YAP1, PGBD4, CYB561D1, NINJ2, NDUFAF1, CCT6B, SMG7-AS1,
KAT2B, ZNF224, PPP1CC, CASP8AP2, CNN2, NME1-NME2, EFHC1, PRMT1, WDR70, DMTF1, ZC3H4, PPP1R3B, GNG5, ZNF207, PTOV1, PDIA4, TAB2, COX8A, PGAP6, B9D1, PTGES3, LAMTOR1, PPP4R1L, FLAD1, PASK,
TTC9B, KBTBD2, ALG10B, SNORD65, SMURF2, ZNF614, GCAT, ZNF410, SNRPA, ZMYM6, PSMD8, GPS1, EMC4, MRPL30, H2BC7, BBLN, CLN3, NKTR, SPATA17, ETV6, DNAJB14, FTO, VCF2, PIGL, MED11,
DNAI1, AP5M1, ENO1-AS1, CNOT8, AHCTF1, BANF1, U2AF1L4, LIX1L, SNAPC2, TBC1D25, FAM149B1, PNPLA7, KCTD7, POFUT3, FOXO1, PLEKHF2, THAP7, UNG, GTF2F2, DHX57, CNNM3, PBRM1, GSTCD, CCT8, PKD2,
NUS1, UTP23, NIPA2, UHRF1, MCAT, ARHGEF10, C19orf48P, ORMDL1, DRD3, HEATR5B, TSLIG1, TEAD2, RORA, GPRC5A, MAFA, HS3ST3B1, FNDC3B, NARS1, ZNF292, SAMD15, SGTA, ARFGEF1, TEX10, HYKK, USP42,
MPPE1, NUP188, SNORD57, PEPD, ZNF518A, BOLA3, ZBTB1, ZMAT2, TES, RRP36, ARL8B, GNG11, CDKN2B-AS1, DDX18, ANP32E, FUZ, CTU1, RBPJ, ESCO2, PRKAR1A, BRPF1, ADAM15, SNHG8, ANKS3, KLF11,
SDF2, SNORD42B, SLC35A4, PCBP1, ZFAND3, SNAPIN, APPL1, CFAP298, GAR1, PSPH, ZNF837, ZNF480, GTF3C2, TPRKB, TXNDC5, PRPS1, CDKN2A, KLLN, MOB1B, HDDC3, SPRY1, TOB2, TSR3, PSENEN, HSPA5,
ZSWIM3, ZFP69, CCT6A3P, AP2S1, ZNF317, YBX1, WNK3, ABCA17P, GPN3, ADPRM, CDK9, CCDC107, LRPPRC, SENP2, FTSJ3, AUNIP, PEF1, CHGB, GABPB1-IT1, SRSF4, SNORD36B, SKI, OLFML2B, TET1, STXBP5,
RNF24, KLF16, LGALS1, RAB18, ALDOA, URM1, LAMA4, HAPSTR1, MTMR14, EDC4, CD320, TBCA, PRP4K, IARS2, WDR77, GTSE1-DT, EPM2A, GRK4, PDSS1, AURKA, SHB, YBX2, TMSB4X, CYB5R4, CCDC57,
H2BC21, NAA40, EPN1, KCNB1, ACADSB, PSMD13, LOC145783, AMOTL1, KDM4C, C8orf44-SGK3, RIN1, PXMP4, OAT, WASF1, STIL, SEPSECS, ANGPT1, KIAA0586, PDE3B, LTBP3, TMEM230, SEC24D, AMPD2, NAF1, PRRG2,
BBC3, UBE2H, LRP4, GUCY1A2, FMNL2, NUP98, ANP32B, RMRP, YAF2, SMC5, RPL23A, C2orf42, GPN1, PEX16, SPRY4, MIR663B, TCEAL1, BMS1P4, CERS5, RBBP5, FAM219A, EXOSC2, AP3D1, ST7L, NDUFAF8,
MARCHF7, TAF1D, CAMKK1, PEX10, JAGN1, POLR3G, EEF2, EVA1A, SMAD6, RTF2, MIR1469, FARS2, EIF2B5, GPR107, SNX11, C1orf21, LAS1L, SH3PXD2B, UBR1, EFEMP2, POLR1C, NIPSNAP3A, UHRF2, MAN1A2, DNAJA1,
UQCR11, VAMP2, JAG1, MTDH, MMS19, MED13L, SGSH, PPP4R3B, B4GALT2, PXK, KLF3, HYAL2, DDX41, BRD3OS, USF1, TCF12, PUM3, SNORD87, MTFR1L, PTPN23, DCAF10, NCAPD2, AGO2, PALS2, TSEN54,
PHLDA2, ASB7, SNORD35A, LOC100506804, PTPN12, SLC38A9, RPL9, PDE7B, NEK11, PLAT, RWDD2B, PNO1, NRBF2, RNF216P1, CYTH2, MARS2, IL10RB, USP37, ERLIN1, ADAT2, INPPL1, SLC35A1, PVT1, MIR3193, SPG11,
FEN1, NRBP1, SNORA78, C18ORF21, MLF2, COPS5, TMEM223, LIN9, C3orf38, PCBP1-AS1, GTF3C6, CDC42EP4, ANXA6, COG3, SRBD1, QSER1, BOK, C19orf44, ANKRD17, FBXW2, LRRC4C, MIR1281, GTPBP3, ZUP1, SPEN-AS1,
LOC100288842, BCLAF1, HAUS5, KIF3B, PPFIA3, C4orf33, C12orf60, TARS3, APBB3, SLC26A11, RWDD4, RABEPK, NMI, C6orf118, ALG3, RTL9, TBCC, PPOX, SPRYD4, CHCHD2, TSN, BARHL1, KAT5, C18orf32, CEP162,
TRAPPC9, GNA13, CRY1, RPF1, ANAPC5, N4BP2, MIR1538, SHPRH, RPRD1A, PIGF, C11orf58, PLAG1, LCLAT1, MCM5, FAM174C, FOSL2, TNFRSF21, ZNF813, PARD6A, DNAJC9-AS1, INSR, RFX3, PRPF38A, TAOK1, RPS9,
MTCH2, ZIC2, ARMC1, TIAL1, OGT, KLHL20, ZNF799, POLR1H, FBXO30, CDK1, CAPZA1, IRAG1-AS1, ZBTB35, LOC644961, SOD1, HIVEP3, SETDB1, RBM39, DFFA, FGFR1OP2, MTX1, NUBP2, RBFA, NOP14-AS1, RBMS3,
FAHD2A, ARCN1, GMPPB, MRPS12, ZBED11, ADPGK, RBMXL1, SDR39U1, CENPU, DOT1L, DANCR, CHMP2A, NCOR1, RAI1, ABTB2, PABPC1, PLA2G4C, PNPLA3, HECTD3, ZNF230, MLLT1, HSF1, FEM1B, LPIN1, ATAD2,
RIF1, C14orf119, HNRNPF, ARPC1B, SPAG16, SRSF9, FGF1, RPLP0, LMAN2, VTI1B, PPM1N, STK32B, C1orf52, ZFAND1, TYW1B, PHYHIPL, TMEM198, PCTP, DR1, MTRR, MAP7D1, RUVBL1, GNA11, COX10, C8orf82,
ZSWIM6, BRIP1, PPTC7, H4C8, PHB2, LOC100506207, ATG13, MIGA1, TBC1D12, ZNF189, EIF5A, DDX39B, MIR137, GLRX5, HCN2, WDHD1, RSBN1L, DHX37, SIPA1, CFAP53, MIR4690, MIR3928, BACH2, SPC24, MPHOSPH10,
IGHMBP2, ANAPC15, RPS14, CENPH, IRF2, UBL7, SAP30BP, LOC642852, GNG12, NOSIP, HMGN1, RBM27, WDR48, ZHX1-C8orf76, BOP1, CDK11B, ADCYAP1, SEPTIN10, AP3S1, B4GALT7, COMMD10, ZMIZ1, TNPO2, LOC100630918, COPS3,
PAFAH2, ACSL6, SMYD2, SUB1, SNTG1, SNORD4A, C9orf72, WDR24, DNAJC27, TAF15, SERP1, SEC11A, HAS2, OGFR, SLC1A3, ZCCHC8, PIKFYVE, INPP5B, TSG101, PJA2, SNORA10, ITCH, UFSP2, PTCD3, EXOC2,
SFXN5, ATP5F1B, MEPCE, ING4, LOC100507462, PDGFC, MMUT, PNKP, RRP1, SYAP1, IK, SNORD139, TBC1D24, OSBPL1A, STOML2, SERINC4, CCT4, AP1AR, DCUN1D2, CDK7, ZBTB10, FAM3C, PRIM2, MAP3K20, ECD,
GPAT3, TARS1, UBE2O, RPL26, TMUB2, SLC45A4, MSH2, KDM4D, URB2, MIR22HG, CDKN2D, ERVFRD-1, MRPS18C, DRC3, UTP6, KIF24, AP3M1, LY6S-AS1, GUK1, H2AZ1, UTP15, E2F1, INO80C, TSPAN3, CWC27,
ERCC6L2, PURG, NNMT, VGF, TSEN34, BLOC1S4, ALKBH2, CREBBP, REXO1, SLC12A2, RPL27A, ZC3H15, PARL, FLYWCH1, CALR, ARL6IP5, PKNOX1, THBS1, TEN1-CDK3, KIF20B, ZC3H12D, TNIP2, SLBP, RNASET2, CLINT1,
GPR137C, ORC6, CHD9, GANC, SLC33A2, SNX16, ACTB, WRNIP1, SNX15, UBIAD1, SHLD2, ARHGEF18, ANXA2, ERCC8, GNAO1-AS1, SREBF1, FRA10AC1, PPP2R3B, ICE2, LDHA, ZNF627, SNORA3A, ZNF814, SDE2, TMEM127,
FN3KRP, DUSP16, MAP3K4, RBL2, CSNK1D, CBS, SIK2, VPS26B, NME2, ZNF382, CAMSAP2, TRPC4AP, CREBL2, LMO4, RAET1K, COG7, SNORD46, SUGP1, H2AX, RAB10, ULK4, HS1BP3, HMGB1, PRNP, ATRN,
ZNF501, PIGN, FNDC3A, TMEM267, SYNJ1, HYOU1, TEF, NUDT1, CCDC90B, EXOSC4, DYNC2H1, CCDC9, FSAF1, BABAM2, LOC729506, ZFPL1, MIR4519, QPCTL, POLRMT, SESN2, GJD2, TFDP2, CDC123, ZNF200, CFAP70,
MYH7B, KPNB1, MRPL50, DNAI7, AZIN1, DRAM2, NCAPG2, CHERP, RALY, CRCP, CIC, RNF4, RNASEK-C17orf49, TMEM14B, TRMT10A, CTSA, PPIB, PFKM, TRIM56, DUSP22, ZNF664-RFLNA, DCTN6, ITFG2, RPL7L1, CDC20B,
CCDC142, ASPM, EDC3, PTX3, FHOD1, EFTUD2, SIK3, LASP1, RNF169, UNC80, CCDC85B, WDR13, ZNF569, HEXA, DVL2, KIF22, CDC5L, RAB27A, PTMS, QTGAL, NUDCD2, SNORA14B, CENPO, ASF1B, PTPRN,
FRYL, TMEM71, FSTL5, MAPKAPK5, TMED8, EIF3D, SNORD27, TMEM150A, LACTB, FAM86C1P, CCN1, AIMP2, CAGE1, DEF6, ZNF765, CNOT9, NOP14, RRN3P3, STRN, REST, COA6, R3HCC1, GNAI3, TUBG1, TRIM11,
TNFAIP3, AKT2, PSEN2, NMNAT1, SLC9A8, SLC35E3, DHCR7, MRPL13, AK2, CARHSP1, DBF4B, DIAPH3, RPL21, ZW10, FBN1, RWDD1, GAPDH, KLF2, PSMD3, RNH1, DCK, MIR3913-2, SNORD100, SLEAR, TUBGCP5,
TOMM5, TSNAX, TBPL1, SBK3, AXDND1, FDFT1, DENND10, TTC21A, RPS6, KLHDC4, WDFY2, CAP2, NAT14, XKR4, PSMC3, SPSB1, NEDD4, ATG101, SREBF2, RC3H2, LOC100507217, AEBP2, ADIPOR1, MROH8, ARMC10,
FRAT2, ZNF385D, GAK, AKR1B1, TMED2, NFATC3, MARCHF6, NDUFB9, GFUS, PABIR2, TBL3, MIR1181, RAB34, MIR4453HG, VEGFA, RPS6KB2, NCAPH2, MTHFD1L, GRK6, ERLEC1, PLK4, DENR, OARD1, GNL2, KIFBP,
MYDGF, CRIM1, DNTTIP1, LIAS, MIS18A, BKGD, CNPY3, INTS6, CEMIP, KDM6A, ARL1, CYB5D2, KYAT1, RANGAP1, REX1BD, ZNF280C, TMED7, HGSNAT, ZNF174, VPS41, PARP11, MIR3939, PRDM10, CASP9, TEAD1,
SNRNP200, RCOR3, MIDEAS, PTPA, ZNHIT3, RPS15A, RPL8, HINFP, RAPGEF3, STARD3, BOK-AS1, H4C12, TRAM2, MEA1, RAMAC, NUDT9, GPATCH3, TADA3, ZNF431, MRPL33, PSMC2, ATP6V0E1, HIPK1, C9orf85, WDR74,
COPB2, SNORD79, PAK2, NVL, EPHB3, MAP2K3, EIF6, CFAP206, MXI1, ARFGAP2, PPP2R5B, SCG2, KCTD13, GPATCH1, IER5, AURKB, NDUFA10, NOTCH1, COMMD3, CYRIB, SLC67A1, ZDHHC16, PPIF, TRIM25, BDNF,
PELI2, EIF2B1, MAPK6, MIR4785, PDIK1L, PHF7, POC1B, TSPAN4, DAPK3, ZDHHC9, NAA15, CYC1, ASPNAT, TMEM86A, CFAP144, CFL1P1, MEF2D, GRIA2, CNIH3, TIMM22, EXOSC5, GTF2B, MTMR2, MAFG, CHEK2,
LOC440434, SSR3, THOC6, CDC6, FAM76A, MINK1, TMEM181, ZZEF1, ITSN1, MLLT11, CEP83, SERPINE1, KPNA4, ENY2, BRF2, VPS26C, SSR4P1, TMEM256-PLSCR3, ZNF646, FHIP2A, RNPEP, COQ4, COXFA4, LTAP1, TTC16,
GTPBP2, LRWD1, C1orf159, TRA2A, MIR4449, PIGV, AMIGO2, MIR1224, SUFU, CCNA2, EDNRA, LUZP6, MYBBP1A, XBP1, MIR3175, HNRNPA1, HERPUD1, TTC9C, POMT2, THAP9, PRDX2, DKC1, MRM1, SLC1A5, MED31,
MIR1204, CCL2, MICALL2, WRN, SLC25A36, ABCF2, YRDC, DNAH6, EPCIP-AS1, GCC2, ZNF322, POLR3D, RANBP9, HAUS7, TMSB10, GNPDA2, MLLT10, PGRMC2, EMC3, TEN1, LEO1, RGL2, CFAP20, TFIP11, FLJ37035,
BCL2L12, CDC37L1, LAMP1, POLG2, MKNK2, ADPRS, IDH3A, BAG5, CA10, TSPO, RBM12, PRR11, KAT7, C12orf57, MCM6, CCNT1, SNORD18A, TIMM10, H2AC21, ZSCAN26, DHRS3, GOLGA5, MIR124-2, RFT1, IPO13,
GLT8D1, TIMM17A, DRC8, SNHG20, VPS16, TAF4, IVNS1ABP, ADNP, FAM91A1, TRIAP1, ZC3H7B, C19orf47, TCP11L1, SNORD50B, SNORD88C, RAB37, GEMIN5, MIR200C, FAF2, ULK1, TRAPPC6A, IER2, CFAP65, USP15, SPRYD7,
LINC00294, MIR3652, PHOSPHO2, KTI12, CTNNA1, NUDT18, LCA5, SPAG7, FKBP2, MIR4522, TTBK2, PRKAB2, SNORA21, XRCC4, IFT54, YKT6, MIEF1, TBC1D15, WIPI2, GLB1L, DDX27, CHD3, ACBD5, NFYA, OIP5,
LRRC49, LSM7, ZNF23, BAP1, PPM1G, DCXR, TNPO3, RRP9, MTIF2, GABARAPL1, RNF168, PEX12, PHKG2, MIR4651, NDUFAF6, ZKSCAN4, INO80B-WBP1, RNF181, LRP11, MCM8, CD63, HIBCH, SPATC1, ZEB2-AS1, HNRNPDL,
TMEM244, GNG3, PANK2, ANAPC7, ZFHX3, ODC1, ARHGAP1, FANCF, CNIH4, HSD11B1L, RPSAP52, LUC7L, PLOD3, MYCBP2, DDX1, NCBP2, IDI1, NDUFA7, DERL2, GLYCTK, EIF4EBP3, MEIS1, DSE, EPHA3, FLJ13224,
PEX39, KIF15, TYRO3, KBTBD6, ELOF1, CHD6, UCK2, KDM5C, NPHP4, MXRA8, RPUSD2, FTL, MYO5A, ASB8, CRTC2, ZFP30, CHMP1A, STX6, ZPR1, MDK, CWC15, ATP6V0D1, FJX1, CENATAC, IMPA1,
CAMTA1, PEMT, TCHP, GPATCH4, SKIC8, MIR4469, RIDA, MGST3, MLX, CTDNEP1, DNER, TMEM165, MYCBP, ZNF784, ODF2L, COQ6, RNF11, MIR3610, CHFR, CHAF1A, FBXO22, KARS1, MYL12B, ZDHHC24, CFAP43,
JMJD6, KAT2A, BRI3, GON7, ADAM28, WT1-AS, DOCK5, ACAT2, TAF9, GJA1, ZNF800, SUV39H2, ZBTB49, WDTC1, CASD1, KCTD21, ZMYND8, FBXO5, DENND2B, CCSAP, MEX3C, MYO9B, ATG14, UBE2D2, SERINC1,
SENP6, LOC100128288, ZNF446, OGFOD1, FER, RAPGEF1, TJAP1, CIRBP-AS1, SNORA32, TMEM248, SMIM29, FKBP10, CCDC157, RRP12, SNORA33, MRPL51, OSGIN2, IFT56, HAGH, NKAP, TGFBR2, JADE2, PHOSPHO2-KLHL23, PCNT, MAT2A,
NACC1, FBXL6, NEK4, METTL4, GPX4, RPS11, CS, FNBP4, MRPS16, NECTIN2, ZNF726, PGD, GET4, RBM28, MRPL2, ANKRD27, FAM161B, SPAG5-AS1, ZFAND5, MFAP1, C9orf40, HAUS3, TBC1D22A, KIF9, QKI,
CEP76, PPP1R12A, TOE1, GNPTG, CFAP119, ZCCHC4, C6orf62, TTC41P, PLK3, HIF1AN, MRPL20, SRP72, ANAPC4, ISCU, TNRC6B, GLYR1, BRCA2, MBD5, SCRN3, RXYLT1, INPP5E, SERBP1, HPS1, PRPSAP1, WNK1,
NOP2, SZRD1, KLHDC8B, NDUFB7, BYSL, PLXDC2, IFNGR2, PURB, SFI1, CDNF, PIGB, SNHG11, TUSC2, PTPN9, MLH1, F2R, NCSTN, CLNS1A, ATF4, TUBGCP3, BBIP1, TMEM18, MLLT3, DOHH, VPS35,
GAS1, MRPL18, DUS2, CIAPIN1, BCL2, INTS7, MIPEP, MIR27A, DPY19L4, MED28, NAA38, SLC5A6, NEK8, COMMD9, SNRPE, ANAPC1, DGLUCY, LRRIQ1, SLIT2, EIF3M, GABPB1, EIF2A, USE1, TXNIP, RPS16,
DUT, EXT1, IFT172, RIMOC1, RABGAP1, CEP55, RNF213, PIBF1, SMPD4, DNAJC14, ARHGAP18, COPS9, CRLS1, SLC38A7, RGS17, H2AC6, PPP1R13L, FBXL20, SRSF3, BRD8, RBM42, NEK5, SAMD13, SCAMP3, AREL1,
GALNT2, HIRA, YIPF1, ARK2N, MRPL41, OST4, C19orf53, SLC25A6, CKAP5, ANKHD1-EIF4EBP3, PLBD2, XAB2, ALDH7A1, VWA5A, S1PR5, DARS1, NOL12, LAGE3, TMEM87A, DCAF5, CHP1, AGRN, ZNF493, EVA1B, SDCCAG8,
TMEM120B, PAGR1, CRACR2A, GLG1, MYO9A, PGM3, PTEN, STAG2, NR2C1, H4C3, SEC62, BTG1, TMEM184A, WDPCP, ZNF792, VAC14, RTCB, RHBDD2, GTF3C1, NEK10, ALG14, ATG5, C15orf40, ORC1, PDAP1,
TCF7L2, BAZ1B, POP4, LINC00475, MORN2, INTS13, XPO5, ZDHHC5, SNAPC5, BTBD19, CALR3, TAF10, SLC25A32, SPHK2, ATP6V1D, BID, ELMO2, ARFIP2, CLPB, KAT6A, SPPL2B, PBX3, PPP1CB, MSANTD2, MICU1,
PSMC4, TXNDC12, BCL7A, SH3GL1, SCRIB, IER5L, TP53, CHEK1, DDX51, SLC27A4, SVIP, POLR1F, MIR425, HEATR1, MCRS1, CYP46A1, PSMA4, PSMB7, ABITRAM, CYB561A3, C8orf48, ZNF440, TMEM69, HMMR, ZNF416,
ZNF451, RBM8A, PSMD14, RAB3GAP1, GTF2E1, FLI1, LY6K, RTN4, MSTO1, CFAP68, ESRRA, WBP2, CCDC63, PRMT3, MACF1, ERI3, SNORD55, TUBA1A, SOCS4, HSDL1, POLR3H, UBE4A, PLXDC1, CNTNAP5, ELK4,
ETV5, HCST, ZNF740, GPS2, GRIN1, IQUB, CBLB, AASDH, MAP2K5, GAS2, LSM10, SSR1, DYNLT2, FAH, DNAJC1, APOBEC3B, CFAP210, RNF111, RBM4, HBEGF, SEC11C, ANXA5, SRSF8, PINX1, DISP1,
UBR2, ASNS, METTL9, SCAF1, UBAP2L, MIR1915HG, SLC25A53, HCFC1R1, NPM3, HAT1, ANKRD16, CARS1, ATRX, ZFAND2A, TRIT1, MST1P2, USP25, ORC4, IRF2BP2, PAQR3, CSRNP2, PABPC4, GLRX2, AGPAT4, ZIC5,
COMMD1, UBL5, NUCLEOLIN, POLI, SEC24A, CCDC77, SAMD5, MBD2, UTP14A, SERTAD3, SLC7A5P2, MRPS27, BIN3, KDM1B, GRPEL2, LTN1, LMNA, NEIL2, MOB1A, BPNT2, DDHD2, WASHC5, FAM53C, MT2A, ZNF277,
CDC42, VASP, SAMD4A, CSE1L, TRIM37, DOLK, ITPA, LMTK2, SST, HSF2, ATP7A, SSBP1, DNAAF19, PSMD4, SNHG4, NUDT6, RNF145, MIR423, COQ2, C4orf51, SCLT1, ANKS1A, TRPC7, PCBP2, UBA6,
PMF1-BGLAP, LARP4, TAOK3, DEPP1, MIR100, UTP25, DDIAS, BLOC1S3, USP47, HYPK, PPIL1, RLIG1, RPS8, MRPL52, PRDX5, ALDH18A1, SNAPC1, INO80B, PAXBP1-AS1, ASL, MCM2, CRELD1, TOMM6, MBTPS1, ALS2,
ARHGAP11B, RACGAP1, LINC00473, IFT80, KMT2D, MAPK8IP3, THAP10, SNRPA1, TEFM, PAPOLA, LMBRD2, SDHAF2, H2AC8, NMT2, ZNF599, ADGRA3, ZNF547, ASPHD1, TMEM39A, CLUH, MIR3656, ACOT9, UFD1, DEF8, LOC100131564,
MED6, BBS5, SNRPF, HACL1, ASXL1, SF1, BORCS5, UQCRC2, ENTPD6, BMPR2, TMEM39B, NT5C3A, CLSPN, M6PR, MIR3184, MIR199B, CAST, NXN, CFAP410, ATP5F1E, VPS50, GLS, SEC22B, APLP2, ANXA7,
NIM1K, ADAM17, ACTG1, ZDHHC7, HES7, TPI1P2, B4GALT3, SNORD49A, CFDP1, BLZF1, PHF14, PRECSIT, AGPAT5, OSBPL6, ZNF552, MARK3, MIR99AHG, CTSD, L1CAM, THUMPD1, H3C2, VPS33A, NECAP1, ASB3, TLR6,
EMG1, LIPG, GLOD4, TMEM167B, SS18L1, C11orf68, NPHP1, SMARCC1, RNPC3, IGFBP4, SHMT1, SGK3, MIR1208, CRIPT, EEF1E1, DPM3, FRG1BP, NCBP3, ATP6V1H, ARID5A, TMEM14C, VPS37C, ID1, MAN1A1, NPM1,
SNORD12B, BUD31, PLEC, H1-2, TENT5A, VTRNA1-3, SNORD22, NAGPA, UBE2Z, HAUS6, NCAPG, HERC5, COQ7, CLSTN1, LINC00313, TSC2, YEATS4, NGRN, DMXL1, SLC71A1, PSMB6, SELENOH, DGUOK, ACBD6, MATR3,
CC2D2A, ANKZF1, YIPF2, SF3A3, PNKD, MGC45800, SPARC, ZNF248, SLC10A7, SNORD96A, PATL1, TANC1, BTN3A1, HSPE1-MOB4, SAT2, MTFR2, HIP1, CFAP36, PBDC1, FAM32A, FBL, TRMT5, PPP4R1, CHCHD1, MDN1,
KDM5A, SCNM1, ISG20L2, TIPE1, TEDC2, SLC19A2, CDH2, PER2, THOC5, CEPT1, ELAVL1, SANBR, FBXO28, ULK3, MAGI2-AS3, CDC40, CCDC106, DUSP1, PEX6, ZNF706, RAB33B, LARP7, ATP2A2, SH3TC1, MRPL57,
ETV3, EIF2S1, USPL1, CCT3, PPDPF, HDLBP, FIGN, RPTOR, JKAMP, TUT1, ARPC4, YPEL4, VPS11, ARIH2OS, SNORD47, FBXL9P, EGLN2, LSM1, MIR663A, PHKB, ZNF367, GNPAT, POU6F1, GGCX, NOP56,
PDCD6IP, INTS5, UBE2J2, ZNF843, PRR34, VMP1, CDC42SE1, RPL7A, UNC119, DYNC2I1, METAP2, RSF1, LOC100379224, GGH, AFG3L2, ADRM1, EPG5, LOC100129518, LEMD2, SLC7A11, CADM1, ZNF780B, MIR193B, USP9X, CELF1,
MRPS17, SHOC2, UBC, PARP16, PPP1R37, MIR7-3, ATP5MC1, POLR2B, GTPBP1, FBXW8, PSMB3, SLC35C1, RPS15, THAP2, MIR3666, FGFBP3, PIGU, ZNF688, GRWD1, RPL19, SKP2, STXBP4, PSMG4, RECQL4, RNU11
